Organism: Homo sapiens
Source: Enrichr library Reactome 2022
Set type: genes taking part in a curated pathway
Resource: https://reactome.org/download-data

Genes (18):
CARM1, CHD9, CPT1A, CREBBP, EP300, HELZ2, LIN9, MBD4, NCOA1, NCOA2, NCOA6, PPARA, RORA, RXRA, SMARCD3, SREBF1, TBL1X, TBL1XR1

Set: RORA Activates Gene Expression R-HSA-1368082
